embryonic placenta development (GO:0001892)
Rattus norvegicus, miEAA, GO Annotations indirect mature

microRNAs (9):
- rno-miR-34a-5p
- rno-miR-7a-5p
- rno-miR-1-3p
- rno-miR-107-3p
- rno-miR-433-3p
- rno-miR-206-3p
- rno-miR-93-5p
- rno-miR-182
- rno-miR-7b
